# PSMA1

Organism: Homo sapiens
Source: miEAA, NPInter mature

microRNAs (39):
hsa-miR-124-3p hsa-miR-1249-3p hsa-miR-129-5p hsa-miR-132-3p hsa-miR-135b-5p hsa-miR-141-3p hsa-miR-149-3p hsa-miR-151a-3p hsa-miR-152-3p hsa-miR-155-3p hsa-miR-193b-3p hsa-miR-200a-5p hsa-miR-21-3p hsa-miR-212-5p hsa-miR-217-5p hsa-miR-22-3p hsa-miR-25-3p hsa-miR-3064-3p hsa-miR-3167 hsa-miR-363-5p hsa-miR-367-3p hsa-miR-369-3p hsa-miR-374c-5p hsa-miR-382-5p hsa-miR-409-5p
hsa-miR-485-3p hsa-miR-489-3p hsa-miR-490-3p hsa-miR-520c-3p hsa-miR-539-3p hsa-miR-542-3p hsa-miR-613 hsa-miR-6504-3p hsa-miR-655-3p hsa-miR-665 hsa-miR-874-3p hsa-miR-876-5p hsa-miR-92a-1-5p hsa-miR-92b-3p
